Lymphoma_Chin09_65genes
Homo sapiens, GeneSigDB

Supplementary Table 3   Expression of GCB-specific genes in BJAB-REL?TAD1 cells Genes were compiled from several studies that characterized the expression patterns in GCB-DLBCL (Alizadeh et al.  2000; Ngo et al.  2000; Wright et al.  2003). Genes are in order of relative expression; genes with the most highly decreased expression in BJAB-RELDTAD1 cells are listed at the top of the table. Genes marked in green have significantly (P-value < 0.005) reduced expression in the BJAB-RELDTAD1 cells compared to the BJAB-MSCV cells  whereas those marked in pink are significantly increased in BJAB-RELDTAD1 cells. NF-kB targets (taken from www.nf-kb.org) are highlighted in yellow. P-values less than E-46 are listed as óE-46.

Tissue: Lymphoma
Study organism: Human
Platform: Agilent_HumanGenome
Source paper: PMID 19377508, SuppTable31

Genes (47):
CCNH, PKHD1L1, IRS1, LMO2, SPINK2, CD38, PRKCD, BMP7, VPREB3, RGS13, CSNK1G2, BACH2, CD22, PTK2, CSTB, MAP4K3, PIK3CG, FAM3C, TTC9, MYBL1, SAMD12, GNG7, OGG1, GCSAM, GCNT1,
ABR, RASGEF1B, USP34, DENND3, KCNN3, POLB, PCDHGC3, RAD50, ITPKB, IRAG2, CILK1, PRKACB, VCL, NEK6, BCL6, CD86, SERPINA9, USP30, DGKQ, ALOX5, WIPF1, DNMT1
